Compounds and their targets, DGIdb
Organism: Homo sapiens

ACCCRETROPIN: GHR (TdgClinicalTrial)
ARX201: GHR (TdgClinicalTrial)
ACP-001: GHR (TdgClinicalTrial); GH1 (TTD)
SOMAPACITAN: GHR (agonist; ChEMBL)
LONAPEGSOMATROPIN: GHR (agonist; ChEMBL)
SOMATREM: GHR (agonist; ChEMBL)
GROWTH HORMONE 2: GHR (agonist; GuideToPharmacology)
PEGVISOMANT: GHR (inhibitor; ChEMBL, GuideToPharmacology, TEND, TTD, TdgClinicalTrial)
DAC:GRF: GHRHR (TdgClinicalTrial)
AKL-0707: GHRHR (TdgClinicalTrial)
SERMORELIN ACETATE: GHRHR (agonist; ChEMBL)
TESAMORELIN ACETATE: GHRHR (agonist; ChEMBL)
JMR-132: GHRHR (agonist; GuideToPharmacology)
BIM28011: GHRHR (agonist; GuideToPharmacology)
JI-38: GHRHR (agonist; GuideToPharmacology)
SOMATORELIN: GHRHR (agonist; GuideToPharmacology); VIPR1 (agonist; GuideToPharmacology)
TESAMORELIN: GHRHR (agonist; GuideToPharmacology, TEND, TTD, TdgClinicalTrial)
SERMORELIN: GHRHR (agonist; GuideToPharmacology, TEND, TTD, TdgClinicalTrial)
ISPAGHULA HUSK: GHRL (NCI); SLC2A4 (NCI); CHRM5 (TTD)
Unacylated ghrelin: GHRL (TTD)
CYT-009-GHRQB: GHRL (TdgClinicalTrial)
AEZS-123: GHSR (TTD)
RQ-00000005: GHSR (TTD)
IPAMORELIN: GHSR (TTD)
ST-1141: GHSR (TTD)
TZP-301: GHSR (TTD)
EP-01492: GHSR (TTD)
PRALMORELIN: GHSR (TTD); PGD (TTD)
GTP-200: GHSR (TTD, TdgClinicalTrial)
ANAMORELIN: GHSR (TTD, TdgClinicalTrial); GLA (TTD)
L-692,429: GHSR (agonist, modulator; GuideToPharmacology)
MACIMORELIN ACETATE: GHSR (agonist; ChEMBL)
IBUTAMOREN MESYLATE: GHSR (agonist; ChEMBL)
CAPROMORELIN: GHSR (agonist; ChEMBL)
ANAMORELIN HYDROCHLORIDE: GHSR (agonist; ChEMBL)
RELAMORELIN: GHSR (agonist; ChEMBL); GHRL (TTD)
MACIMORELIN: GHSR (agonist; ChEMBL, GuideToPharmacology, TTD); GHRL (TdgClinicalTrial)
ULIMORELIN HYDROCHLORIDE: GHSR (agonist; ChEMBL, TTD, TdgClinicalTrial)
TZP-102: GHSR (agonist; ChEMBL, TdgClinicalTrial)
LENOMORELIN: GHSR (agonist; DTC, GuideToPharmacology)
